Disease: rheumatoid arthritis
Species: Danio rerio
Database: Alliance of Genome Resources disease annotations
Description: An arthritis that is an autoimmune disease which attacks healthy cells and tissue located in joint.
Identifier: DOID:7148
Synonyms: atrophic arthritis; RA; rheumatic arthritis or polyarthritis
Parent terms: is a rheumatic disease; is a primary immunodeficiency disease; is a arthritis
Child terms with annotated genes: Sjogren's syndrome (91); adult-onset Still's disease (4); systemic juvenile rheumatoid arthritis (44)
Evidence codes: IEA electronic annotation

Associated genes (175):
- acana: marker via orthology, IEA based on ACAN (Hsa)
- acanb: marker via orthology, IEA based on ACAN (Hsa)
- adipoqa: marker via orthology, IEA based on ADIPOQ (Hsa)
- adipoqb: marker via orthology, IEA based on ADIPOQ (Hsa)
- adrb3a: implicated via orthology, IEA based on ADRB3 (Hsa)
- adrb3b: implicated via orthology, IEA based on ADRB3 (Hsa)
- apcs (amyloid P component, serum): marker via orthology, IEA based on CRP (Hsa) | implicated via orthology, IEA based on Crp (Rno)
- apoa4a: marker via orthology, IEA based on APOA4 (Hsa)
- apoa4b.1: marker via orthology, IEA based on APOA4 (Hsa)
- apoa4b.2: marker via orthology, IEA based on APOA4 (Hsa)
- apoa4b.3: marker via orthology, IEA based on APOA4 (Hsa)
- bglap: marker via orthology, IEA based on BGLAP (Hsa)
- bglapl: marker via orthology, IEA based on BGLAP (Hsa)
- c3a.1: marker via orthology, IEA based on C3 (Hsa)
- c3a.2: marker via orthology, IEA based on C3 (Hsa)
- c3a.3: marker via orthology, IEA based on C3 (Hsa)
- c3a.4: marker via orthology, IEA based on C3 (Hsa)
- c3a.6: marker via orthology, IEA based on C3 (Hsa)
- c3b.1: marker via orthology, IEA based on C3 (Hsa)
- c3b.2: marker via orthology, IEA based on C3 (Hsa)
- c4b: implicated via orthology, IEA based on C4B (Hsa)
- ca2: implicated via orthology, IEA based on CA2 (Hsa)
- cahz: implicated via orthology, IEA based on CA1 (Hsa), CA2 (Hsa)
- casp7: marker via orthology, IEA based on CASP7 (Hsa)
- cast: implicated via orthology, IEA based on CAST (Hsa)
- ccl38.1: marker via orthology, IEA based on CCL2 (Hsa)
- ccl38.6: marker via orthology, IEA based on CCL2 (Hsa)
- ccl39.6 (chemokine (C-C motif) ligand 39, duplicate 6): marker via orthology, IEA based on CCL22 (Hsa)
- ccn1: marker via orthology, IEA based on CCN1 (Hsa)
- ccr11.1: marker via orthology, IEA based on CCR3 (Hsa), CCR4 (Hsa) | implicated via orthology, IEA based on CCR1 (Hsa), CCR5 (Hsa); IEA based on CCR5 (Hsa)
- ccr2 (C-C motif chemokine receptor 2): implicated via orthology, IEA based on CCR5 (Hsa) | marker via orthology, IEA based on CCR4 (Hsa)
- cd28: marker via orthology, IEA based on CD28 (Hsa)
- cd40: implicated via orthology, IEA based on CD40 (Hsa)
- cebpb: marker via orthology, IEA based on CEBPB (Hsa)
- chrna7a: marker via orthology, IEA based on Chrna7 (Rno)
- ciita: implicated via orthology, IEA based on CIITA (Hsa)
- clec16a: implicated via orthology, IEA based on CLEC16A (Hsa)
- crp3: marker via orthology, IEA based on CRP (Hsa) | implicated via orthology, IEA based on Crp (Rno)
- crp4: implicated via orthology, IEA based on Crp (Rno) | marker via orthology, IEA based on CRP (Hsa)
- crp5: marker via orthology, IEA based on CRP (Hsa)
- crp6: marker via orthology, IEA based on CRP (Hsa) | implicated via orthology, IEA based on Crp (Rno)
- crp7: implicated via orthology, IEA based on Crp (Rno) | marker via orthology, IEA based on CRP (Hsa)
- cth1: implicated via orthology, IEA based on Zfp36 (Mmu)
- cxcr3.1: marker via orthology, IEA based on CXCR3 (Hsa)
- cxcr3.2: marker via orthology, IEA based on CXCR3 (Hsa)
- cxcr3.3: marker via orthology, IEA based on CXCR3 (Hsa)
- dnase2: implicated via orthology, IEA based on Dnase2a (Mmu)
- dnmt1: marker via orthology, IEA based on DNMT1 (Hsa)
- dnmt3ba: implicated via orthology, IEA based on DNMT3B (Hsa)
- dnmt3bb.1: implicated via orthology, IEA based on DNMT3B (Hsa)
- dnmt3bb.2: implicated via orthology, IEA based on DNMT3B (Hsa)
- dnmt3bb.3: implicated via orthology, IEA based on DNMT3B (Hsa)
- edn1: implicated via orthology, IEA based on EDN1 (Hsa)
- elna: implicated via orthology, IEA based on ELN (Hsa)
- elnb: implicated via orthology, IEA based on ELN (Hsa)
- epas1a: marker via orthology, IEA based on EPAS1 (Hsa)
- epas1b: marker via orthology, IEA based on EPAS1 (Hsa)
- esco2 (establishment of sister chromatid cohesion N-acetyltransferase 2): marker via orthology, IEA based on ESCO2 (Hsa)
- esr2a: implicated via orthology, IEA based on ESR2 (Hsa)
- esr2b: implicated via orthology, IEA based on ESR2 (Hsa)
- fas: implicated via orthology, IEA based on FAS (Hsa)
- foxo3a: marker via orthology, IEA based on FOXO3 (Hsa)
- foxo3b: marker via orthology, IEA based on FOXO3 (Hsa)
- gc: marker via orthology, IEA based on GC (Hsa)
- grk5l (G protein-coupled receptor kinase 5 like): marker via orthology, IEA based on GRK5 (Hsa)
- grk6: marker via orthology, IEA based on GRK6 (Hsa)
- gstm.1: implicated via orthology, IEA based on GSTM1 (Hsa)
- gstm.2: implicated via orthology, IEA based on GSTM1 (Hsa)
- gstt1a (glutathione S-transferase theta 1a): implicated via orthology, IEA based on GSTT1 (Hsa)
- gstt1b: implicated via orthology, IEA based on GSTT1 (Hsa)
- hgfa: marker via orthology, IEA based on HGF (Hsa)
- hgfb: marker via orthology, IEA based on HGF (Hsa)
- hif1aa: marker via orthology, IEA based on HIF1A (Hsa)
- hif1ab: marker via orthology, IEA based on HIF1A (Hsa)
- hsp90aa1.1: marker via orthology, IEA based on HSP90AA1 (Hsa), Hsp90aa1 (Rno)
- hsp90aa1.2: marker via orthology, IEA based on HSP90AA1 (Hsa), Hsp90aa1 (Rno)
- hspa4a: marker via orthology, IEA based on HSPA4 (Hsa)
- hspa4b: marker via orthology, IEA based on HSPA4 (Hsa)
- hspa5: marker via orthology, IEA based on HSPA5 (Hsa)
- hspa9: marker via orthology, IEA based on HSPA9 (Hsa)
- hspb1: marker via orthology, IEA based on HSPB1 (Hsa)
- hspd1: marker via orthology, IEA based on HSPD1 (Hsa)
- ifng1: implicated via orthology, IEA based on IFNG (Hsa)
- ifng1r: implicated via orthology, IEA based on IFNG (Hsa)
- igf2a: marker via orthology, IEA based on IGF2 (Hsa)
- igf2b: marker via orthology, IEA based on IGF2 (Hsa)
- il10: implicated via orthology, IEA based on IL10 (Hsa)
- il13 (interleukin 13): marker via orthology, IEA based on IL13 (Hsa)
- il17a/f1: implicated via orthology, IEA based on IL17A (Hsa)
- il17a/f3: implicated via orthology, IEA based on IL17A (Hsa)
- il1b: marker via orthology, IEA based on IL1B (Hsa)
- il1fma: implicated via orthology, IEA based on IL1RN (Hsa)
- il20: marker via orthology, IEA based on IL20 (Hsa)
- il23r: implicated via orthology, IEA based on IL23R (Hsa)
- il4r.1: implicated via orthology, IEA based on IL4R (Hsa)
- il6st: implicated via orthology, IEA based on Il6st (Mmu)
- irf5: implicated via orthology, IEA based on IRF5 (Hsa)
- itpa: implicated via orthology, IEA based on ITPA (Hsa)
- kat2b: marker via orthology, IEA based on KAT2B (Hsa)
- kif5aa: implicated via orthology, IEA based on KIF5A (Hsa)
- kif5ab: implicated via orthology, IEA based on KIF5A (Hsa)
- kmt2ca: implicated via orthology, IEA based on Kmt2c (Rno)
- kmt2cb: implicated via orthology, IEA based on Kmt2c (Rno)
- lrrk2: marker via orthology, IEA based on LRRK2 (Hsa)
- mbd2: marker via orthology, IEA based on MBD2 (Hsa)
- mbd4: implicated via orthology, IEA based on MBD4 (Hsa)
- mhc1uba: implicated via orthology, IEA based on HFE (Hsa) | marker via orthology, IEA based on Azgp1 (Rno)
- mhc1uma: implicated via orthology, IEA based on HFE (Hsa)
- mhc1zba: implicated via orthology, IEA based on HFE (Hsa)
- mhc1zca: implicated via orthology, IEA based on HFE (Hsa)
- mhc1zda (major histocompatibility complex class I ZDA): implicated via orthology, IEA based on HFE (Hsa)
- mhc1zea (major histocompatibility complex class I ZEA): implicated via orthology, IEA based on HFE (Hsa)
- mhc1zfa: implicated via orthology, IEA based on HFE (Hsa)
- mhc1zja (major histocompatibility complex class I ZJA): implicated via orthology, IEA based on HFE (Hsa)
- mhc2d8.45b1: implicated via orthology, IEA based on HLA-DQB1 (Hsa), HLA-DRB1 (Hsa); IEA based on HLA-DRB1 (Hsa)
- mhc2daa: implicated via orthology, IEA based on HLA-DQA1 (Hsa)
- mhc2dab: implicated via orthology, IEA based on HLA-DRB1 (Hsa); IEA based on HLA-DQB1 (Hsa), HLA-DRB1 (Hsa)
- mhc2dbb: implicated via orthology, IEA based on HLA-DQB1 (Hsa), HLA-DRB1 (Hsa); IEA based on HLA-DRB1 (Hsa)
- mhc2dcb: implicated via orthology, IEA based on HLA-DRB1 (Hsa); IEA based on HLA-DQB1 (Hsa), HLA-DRB1 (Hsa)
- mhc2dga: implicated via orthology, IEA based on HLA-DQA1 (Hsa)
- mhc2dgb: implicated via orthology, IEA based on HLA-DQB1 (Hsa), HLA-DRB1 (Hsa); IEA based on HLA-DRB1 (Hsa)
- mir146a: marker via orthology, IEA based on MIR146A (Hsa)
- mmp14a: implicated via orthology, IEA based on Mmp14 (Mmu)
- mmp14b: implicated via orthology, IEA based on Mmp14 (Mmu)
- mmp30: marker via orthology, IEA based on MMP3 (Hsa)
- mmp9: marker via orthology, IEA based on MMP9 (Hsa)
- mt-nd1: implicated via orthology, IEA based on MT-ND1 (Hsa)
- mthfr: implicated via orthology, IEA based on MTHFR (Hsa)
- ncf1: implicated via orthology, IEA based on Ncf1 (Rno)
- ncf2: implicated via orthology, IEA based on NCF2 (Hsa)
- ncf4: implicated via orthology, IEA based on NCF4 (Hsa)
- nfkbil1 (nuclear factor of kappa light polypeptide gene enhancer in B-cells inhibitor-like 1): implicated via orthology, IEA based on NFKBIL1 (Hsa)
- nr3c1: marker via orthology, IEA based on Nr3c1 (Rno)
- oprm1: implicated via orthology, IEA based on OPRM1 (Hsa)
- pdgfba: marker via orthology, IEA based on PDGFB (Hsa)
- pdgfbb: marker via orthology, IEA based on PDGFB (Hsa)
- pgfa: marker via orthology, IEA based on PGF (Hsa)
- pgfb: marker via orthology, IEA based on PGF (Hsa)
- pik3r1: marker via orthology, IEA based on PIK3R1 (Hsa)
- pla2g7 (phospholipase A2, group VII (platelet-activating factor acetylhydrolase, plasma)): marker via orthology, IEA based on PLA2G7 (Hsa)
- ptgs2a: implicated via orthology, IEA based on PTGS2 (Hsa)
- ptgs2b: implicated via orthology, IEA based on PTGS2 (Hsa)
- ptpn22: implicated via orthology, IEA based on PTPN22 (Hsa)
- rnasel2: marker via orthology, IEA based on ANG (Hsa)
- rnasel3: marker via orthology, IEA based on ANG (Hsa)
- sema3c (sema domain, immunoglobulin domain (Ig), short basic domain, secreted, (semaphorin) 3C): marker via orthology, IEA based on SEMA3C (Hsa)
- si:busm1-194e12.8: implicated via orthology, IEA based on HLA-DQA1 (Hsa)
- si:cabz01093077.1: implicated via orthology, IEA based on CCR1 (Hsa) | marker via orthology, IEA based on CCR3 (Hsa)
- si:ch211-226m16.2: marker via orthology, IEA based on CHI3L1 (Hsa)
- slc11a2: implicated via orthology, IEA based on SLC11A1 (Hsa)
- slc22a21: implicated via orthology, IEA based on SLC22A4 (Hsa)
- slc22a4: implicated via orthology, IEA based on SLC22A4 (Hsa)
- spp1: implicated via orthology, IEA based on SPP1 (Hsa)
- stat3: implicated via orthology, IEA based on STAT3 (Hsa)
- syvn1: implicated via orthology, IEA based on SYVN1 (Hsa)
- tab2: marker via orthology, IEA based on TAB2 (Hsa)
- tab3: marker via orthology, IEA based on TAB3 (Hsa)
- tap2a: implicated via orthology, IEA based on TAP2 (Hsa)
- tap2c: implicated via orthology, IEA based on TAP2 (Hsa)
- tap2t: implicated via orthology, IEA based on TAP2 (Hsa)
- thbd: implicated via orthology, IEA based on THBD (Hsa)
- tnfa: implicated via orthology, IEA based on TNF (Hsa), Tnf (Mmu) | marker via orthology, IEA based on TNF (Hsa)
- tnfb: marker via orthology, IEA based on TNF (Hsa) | implicated via orthology, IEA based on TNF (Hsa), Tnf (Mmu)
- tnfrsf1a: implicated via orthology, IEA based on TNFRSF1A (Hsa)
- tyms (thymidylate synthetase): implicated via orthology, IEA based on TYMS (Hsa)
- tyrobp: marker via orthology, IEA based on Tyrobp (Rno)
- vdra (vitamin D receptor a): implicated via orthology, IEA based on VDR (Hsa)
- vdrb: implicated via orthology, IEA based on VDR (Hsa)
- vegfaa: marker via orthology, IEA based on VEGFA (Hsa)
- vegfab: marker via orthology, IEA based on VEGFA (Hsa)
- vim: implicated via orthology, IEA based on VIM (Hsa)
- viml: implicated via orthology, IEA based on VIM (Hsa)
- zap70: implicated via orthology, IEA based on Zap70 (Mmu)
- zgc:123107: implicated via orthology, IEA based on HLA-DQA1 (Hsa)
- zgc:162730: implicated via orthology, IEA based on Zfp36 (Mmu)

Further genes annotated to more specific terms (65):
aire, apoea, apoeb, bdnf, ccr7, cd40lg, cyp19a1a, cyp19a1b, cyp1a, e2f1, eslec, gdnfa, gdnfb, hbl1, hbl2, hbl4, hmox1a, hnrnph1, hnrnph1l, icam3, id3, il4, il6, il6r, lacc1,
lectin, lta, map3k14a, mbl2, mif, muc5d, nefla, neflb, nfkbiaa, nfkbiab, pon1, rorc, rorca, rorcb, satb1a, satb1b, sele, selp, sh2d7, si:ch211-125e6.11, si:ch211-125e6.14, si:ch211-125e6.5, si:dkey-241l7.2, si:dkey-241l7.3, si:dkey-241l7.4,
si:dkey-241l7.5, si:dkey-241l7.6, slc26a2, st14a, st14b, stat4, tgfb1a, tgfb1b, thbs1a, thbs1b, tnfsf13b, traf3ip2a, traf3ip2b, txlna, zgc:172053
